iModulon: CodY-2 iModulon
Species: Staphylococcus aureus USA300
Database: iModulonDB, dataset staph_precise165
Regulator: CodY
Function: AA/Nucleotide Metabolism
Category: regulatory
Overlap with the known regulon: precision 93%, recall 10%
Method: independent component analysis of an RNA expression compendium
Expression variance explained: 1.52%

Member genes:
- cadA (USA300HOU_RS14940): hypothetical protein [Inorganic ion transport and metabolism]
- oppB (USA300HOU_RS04890): peptide ABC transporter permease [Inorganic ion transport and metabolism]
- oppC (USA300HOU_RS04895): peptide ABC transporter permease [Inorganic ion transport and metabolism]
- oppD (USA300HOU_RS04900): ABC transporter ATP-binding protein
- oppF (USA300HOU_RS04905): peptide ABC transporter ATP-binding protein [Amino acid transport and metabolism]
- oppA (USA300HOU_RS04910): peptide ABC transporter substrate-binding protein [Amino acid transport and metabolism]
- lysC (USA300HOU_RS06745): aspartate kinase [Amino acid transport and metabolism]
- hoM (USA300HOU_RS06750): homoserine dehydrogenase [Amino acid transport and metabolism]
- thrC (USA300HOU_RS06755): threonine synthase [Amino acid transport and metabolism]
- thrB (USA300HOU_RS06760): homoserine kinase [Amino acid transport and metabolism]
- asD (USA300HOU_RS07100): aspartate-semialdehyde dehydrogenase [Amino acid transport and metabolism]
- dapA (USA300HOU_RS07105): 4-hydroxy-tetrahydrodipicolinate synthase [Amino acid transport and metabolism]
- dapB (USA300HOU_RS07110): 4-hydroxy-tetrahydrodipicolinate reductase [Amino acid transport and metabolism]
- dapH (USA300HOU_RS07115): 2,3,4,5-tetrahydropyridine-2,6-dicarboxylate N-acetyltransferase [Amino acid transport and metabolism]
- mtrF (USA300HOU_RS13405): transporter [Inorganic ion transport and metabolism]
